# protein lysine delactylase activity

Organism: Bos taurus
Source: Gene Ontology annotations
Aspect: molecular function
Evidence codes: IEA electronic annotation; ISS sequence or structural similarity

Catalysis of the reaction: H2O + N6-lactoyl-L-lysyl-[protein] = (S)-lactate + L-lysyl-[protein].

Genes annotated directly (3):
- HDAC1 (histone deacetylase 1): enables, ISS; IEA
- HDAC2 (histone deacetylase 2): enables, IEA
- HDAC3 (histone deacetylase 3): enables, IEA

Identifier: GO:0160216
Parent terms: is a catalytic activity, acting on a protein; is a deacylase activity
